Vomeronasal receptors (VN1R, VN2R)
Homo sapiens, HGNC gene groups

Pheromones have evolved in all animal phyla, to signal sex and dominance status, and are responsible for stereotypical social and sexual behaviour among members of the same species. In mammals, these chemical signals are believed to be detected primarily by the vomeronasal organ (VNO), a chemosensory organ located at the base of the nasal septum.   The VNO is present in most amphibia, reptiles and non-primate mammals but is absent in birds, adult catarrhine monkeys and apes. An active role for the human VNO in the detection of pheromones is disputed; the VNO is clearly present in the fetus but appears to be atrophied or absent in adults. Three distinct families of putative pheromone receptors have been identified in the vomeronasal organ (V1Rs, V2Rs and V3Rs). All are G protein-coupled receptors but are only distantly related to the receptors of the main olfactory system, highlighting their different role.   The V1 receptors share between 50 and 90% sequence identity but have little similarity to other families of G protein-coupled receptors. They appear to be distantly related to the mammalian T2R bitter taste receptors and the rhodopsin-like GPCRs. A number of human V1 receptor homologues have also been found. The majority of these human sequences are pseudogenes but an apparently functional receptor has been identified that is expressed in the human olfactory system.

Identifier: HGNC group 291
Parent terms: subgroup of G protein-coupled receptors

Members (129):
VN1R1, VN1R100P, VN1R101P, VN1R102P, VN1R103P, VN1R104P, VN1R105P, VN1R106P, VN1R107P, VN1R108P, VN1R109P, VN1R10P, VN1R110P, VN1R111P, VN1R112P, VN1R11P, VN1R12P, VN1R13P, VN1R14P, VN1R15P, VN1R16P, VN1R17P, VN1R18P, VN1R19P, VN1R2,
VN1R20P, VN1R21P, VN1R22P, VN1R23P, VN1R24P, VN1R25P, VN1R26P, VN1R27P, VN1R28P, VN1R29P, VN1R3, VN1R30P, VN1R31P, VN1R32P, VN1R33P, VN1R34P, VN1R35P, VN1R36P, VN1R37P, VN1R38P, VN1R39P, VN1R4, VN1R40P, VN1R41P, VN1R42P,
VN1R43P, VN1R44P, VN1R45P, VN1R46P, VN1R47P, VN1R48P, VN1R49P, VN1R5, VN1R51P, VN1R52P, VN1R53P, VN1R54P, VN1R55P, VN1R56P, VN1R57P, VN1R58P, VN1R59P, VN1R60P, VN1R61P, VN1R62P, VN1R63P, VN1R64P, VN1R65P, VN1R66P, VN1R67P,
VN1R68P, VN1R69P, VN1R6P, VN1R70P, VN1R71P, VN1R72P, VN1R73P, VN1R74P, VN1R75P, VN1R76P, VN1R77P, VN1R78P, VN1R79P, VN1R7P, VN1R80P, VN1R81P, VN1R82P, VN1R83P, VN1R84P, VN1R85P, VN1R86P, VN1R87P, VN1R88P, VN1R89P, VN1R8P,
VN1R90P, VN1R91P, VN1R92P, VN1R93P, VN1R94P, VN1R95P, VN1R96P, VN1R97P, VN1R98P, VN1R99P, VN1R9P, VN2R10P, VN2R11P, VN2R12P, VN2R13P, VN2R14P, VN2R15P, VN2R16P, VN2R17P, VN2R18P, VN2R19P, VN2R1P, VN2R20P, VN2R21P, VN2R2P,
VN2R3P, VN2R6P, VN2R7P, VN2R9P
